# Never been injured or injured someone else through drinking alcohol 20411 0

Organism: Homo sapiens
Source: Enrichr library UK Biobank GWAS v1
Set type: genes mapped to variants associated with a trait
Resource: https://www.ukbiobank.ac.uk/tag/gwas/

Genes (9):
MED13L, AFDN, FBXO8, CP, NEO1, ADH1B, NINL, KIF3C, SYTL1
